Relations of Homo sapiens MEOX2 in curated interaction databases, through Pathway Commons

MEOX2 interacts with ABI2 (BioGRID) [PMID 32296183]; ACBD4 (BioGRID) [PMID 26871637]; ACOT12 (BioGRID) [PMID 32296183]; ACSS1 (BioGRID) [PMID 32296183]; ACTN4 (IntAct/BioGRID) [PMID 25910212]; ADAMTS12 (IntAct/BioGRID) [PMID 25416956]; ADGRF4 (BioGRID) [PMID 32296183]; AGPAT1 (IntAct/BioGRID) [PMID 25416956]; AHCYL1 (IntAct/BioGRID) [PMID 25416956]; AHNAK (BioGRID) [PMID 32296183]; AHSA2P (IntAct/BioGRID) [PMID 25416956]; AIRIM (IntAct/BioGRID) [PMID 25416956, 32296183]; AKT2 (BioGRID) [PMID 32296183]; ALOX5 (BioGRID) [PMID 32296183]; ALPP (BioGRID) [PMID 32296183]; AMMECR1 (BioGRID) [PMID 26871637]; AMOT (BioGRID) [PMID 32296183]; ANKRD1 (BioGRID) [PMID 32296183]; ANKRD12 (BioGRID) [PMID 32296183]; ANKS1A (BioGRID) [PMID 32296183]; ANP32B (IntAct/BioGRID) [PMID 25416956]; AP3M2 (BioGRID) [PMID 32296183]; ARF6 (BioGRID) [PMID 32296183]; ARHGEF7 (IntAct/BioGRID) [PMID 25416956]; ARIH2 (BioGRID) [PMID 32296183].
MEOX2 interacts with ARL15 (BioGRID) [PMID 32296183]; ARNT2 (BioGRID) [PMID 24722188]; ASB10 (BioGRID) [PMID 32296183]; ATG12 (BioGRID) [PMID 32296183]; ATG2A (BioGRID) [PMID 32296183]; ATG5 (IntAct/BioGRID) [PMID 25416956]; ATG9A (BioGRID) [PMID 32296183]; ATP5F1C (BioGRID) [PMID 32296183]; ATP6V0D2 (BioGRID) [PMID 32296183]; ATP6V1C2 (BioGRID) [PMID 32296183]; ATPSCKMT (BioGRID) [PMID 32296183]; ATXN1L (BioGRID) [PMID 16713569]; AXIN1 (BioGRID) [PMID 26871637]; B2M (IntAct) [PMID 20064372]; B4GALT2 (BioGRID) [PMID 32296183]; BANP (BioGRID) [PMID 26871637]; BCL2L15 (IntAct/BioGRID) [PMID 25416956]; BEX1 (BioGRID) [PMID 32296183]; BMAL2 (BioGRID) [PMID 32296183]; BMP5 (BioGRID) [PMID 32296183]; BNIP2 (BioGRID) [PMID 32296183]; BOD1L2 (BioGRID) [PMID 32296183]; BOLA2 (BioGRID) [PMID 32296183]; BOLA2B (BioGRID) [PMID 32296183]; BTBD3 (BioGRID) [PMID 32296183].
MEOX2 interacts with BTK (IntAct/BioGRID) [PMID 25910212]; BTN1A1 (BioGRID) [PMID 32296183]; BUD31 (BioGRID) [PMID 32296183]; BYSL (BioGRID) [PMID 32296183]; C10orf120 (BioGRID) [PMID 32296183]; C10orf88 (BioGRID) [PMID 32296183]; C11orf68 (BioGRID) [PMID 32296183]; C1orf174 (BioGRID) [PMID 32296183]; C1orf50 (BioGRID) [PMID 32296183]; C2orf76 (BioGRID) [PMID 32296183]; CACNA1S (BioGRID) [PMID 32296183]; CAMK2B (BioGRID) [PMID 32296183]; CAPRIN2 (BioGRID) [PMID 32296183]; CARD9 (IntAct/BioGRID) [PMID 25416956, 32296183]; CASP14 (IntAct/BioGRID) [PMID 25416956]; CBX2 (BioGRID) [PMID 32296183]; CCDC102B (BioGRID) [PMID 32296183]; CCDC103 (IntAct/BioGRID) [PMID 25416956, 32296183]; CCDC13 (BioGRID) [PMID 32296183]; CCDC196 (BioGRID) [PMID 32296183]; CCDC6 (BioGRID) [PMID 32296183]; CCL19 (BioGRID) [PMID 32296183]; CCNC (IntAct/BioGRID) [PMID 25416956, 32296183]; CCNYL1 (BioGRID) [PMID 32296183]; CDC34 (BioGRID) [PMID 32296183].
MEOX2 interacts with CDC7 (BioGRID) [PMID 32296183]; CDCA7L (BioGRID) [PMID 32296183]; CDH9 (BioGRID) [PMID 24722188]; CDK3 (BioGRID) [PMID 32296183]; CDK5 (BioGRID) [PMID 32296183]; CDKN1A (BioGRID) [PMID 32296183]; CDKN2D (BioGRID) [PMID 32296183]; CEP57L1 (IntAct/BioGRID) [PMID 25416956]; CFAP206 (BioGRID) [PMID 32296183]; CHD2 (BioGRID) [PMID 32296183]; CHIC2 (IntAct/BioGRID) [PMID 25416956, 32296183]; CHMP1A (BioGRID) [PMID 33961781]; CHMP2A (BioGRID) [PMID 33961781]; CHMP3 (BioGRID) [PMID 33961781]; CHRD (IntAct/BioGRID) [PMID 25416956, 32296183]; CHRNB4 (BioGRID) [PMID 32296183]; CHRNG (IntAct/BioGRID) [PMID 25910212]; CHST15 (BioGRID) [PMID 32296183]; CIAO1 (BioGRID) [PMID 32296183]; CIAPIN1 (IntAct/BioGRID) [PMID 25416956]; CIB3 (IntAct/BioGRID) [PMID 25416956, 32296183]; CINP (BioGRID) [PMID 32296183]; CKS1B (BioGRID) [PMID 32296183]; CLIC1 (BioGRID) [PMID 32296183]; CLIP4 (BioGRID) [PMID 32296183].
MEOX2 interacts with CLP1 (BioGRID) [PMID 32296183]; CLVS2 (BioGRID) [PMID 32296183]; CMTM5 (BioGRID) [PMID 32296183]; CNTNAP2 (IntAct/BioGRID) [PMID 24722188, 25416956]; COG7 (BioGRID) [PMID 26871637]; COL9A2 (BioGRID) [PMID 32296183]; COMP (BioGRID) [PMID 32296183]; COX7A2 (BioGRID) [PMID 32296183]; CPNE2 (BioGRID) [PMID 32296183]; CPNE6 (IntAct/BioGRID) [PMID 25416956]; CPNE7 (BioGRID) [PMID 32296183]; CPSF4 (IntAct/BioGRID) [PMID 25416956]; CRCT1 (IntAct/BioGRID) [PMID 25416956, 30886144]; CSDC2 (IntAct/BioGRID) [PMID 25416956]; CSF2 (IntAct/BioGRID) [PMID 25416956, 25910212]; CSH2 (BioGRID) [PMID 32296183]; CSNK2A1 (BioGRID) [PMID 32296183]; CT55 (BioGRID) [PMID 32296183]; CTNNBL1 (IntAct/BioGRID) [PMID 25416956]; CUTC (BioGRID) [PMID 32296183]; CXCL1 (BioGRID) [PMID 32296183]; CXCL5 (BioGRID) [PMID 32296183]; CXXC1 (IntAct/BioGRID) [PMID 25416956]; CXorf38 (BioGRID) [PMID 32296183]; CYB5R2 (BioGRID) [PMID 32296183].
MEOX2 interacts with CYCS (BioGRID) [PMID 32296183]; CYP4F12 (BioGRID) [PMID 32296183]; CYSRT1 (BioGRID) [PMID 32296183]; DCX (BioGRID) [PMID 32296183]; DEF8 (BioGRID) [PMID 32296183]; DEFA5 (BioGRID) [PMID 32296183]; DEPDC5 (BioGRID) [PMID 32296183]; DESI1 (BioGRID) [PMID 32296183]; DGCR6 (BioGRID) [PMID 24722188]; DGCR8 (IntAct/BioGRID) [PMID 25416956]; DHPS (BioGRID) [PMID 32296183]; DIRAS3 (BioGRID) [PMID 32296183]; DMRT3 (BioGRID) [PMID 32296183]; DNAAF11 (BioGRID) [PMID 32296183]; DNAJC17 (BioGRID) [PMID 32296183]; DNAJC22 (BioGRID) [PMID 32296183]; DNMT3A (BioGRID) [PMID 32296183]; DOCK8 (IntAct/BioGRID) [PMID 25416956, 32296183]; DPF2 (BioGRID) [PMID 32296183]; DPH3 (BioGRID) [PMID 32296183]; DPM1 (BioGRID) [PMID 32296183]; DRG1 (BioGRID) [PMID 32296183]; DUS1L (BioGRID) [PMID 32296183]; DYNC2I2 (BioGRID) [PMID 32296183]; DYNLL2 (IntAct/BioGRID) [PMID 25416956].
MEOX2 interacts with DYNLT5 (IntAct/BioGRID) [PMID 25416956]; E2F8 (BioGRID) [PMID 32296183]; EDF1 (IntAct/BioGRID) [PMID 25416956]; EFEMP1 (IntAct/BioGRID) [PMID 25910212, 26871637, 32296183]; EFEMP2 (IntAct/BioGRID) [PMID 25416956]; EFNA3 (IntAct/BioGRID) [PMID 25416956]; EIF1AD (IntAct/BioGRID) [PMID 25416956]; EIF3G (BioGRID) [PMID 32296183]; EIF4A3 (BioGRID) [PMID 32296183]; EIF5A (IntAct/BioGRID) [PMID 25416956, 32296183]; EIF6 (BioGRID) [PMID 32296183]; EMC7 (BioGRID) [PMID 32296183]; EMD (IntAct/BioGRID) [PMID 25910212, 32296183]; EME2 (BioGRID) [PMID 32296183]; EPM2AIP1 (IntAct/BioGRID) [PMID 25416956, 32296183]; EPPIN-WFDC6 (BioGRID) [PMID 32296183]; ERF (BioGRID) [PMID 32296183]; ESM1 (BioGRID) [PMID 32296183]; ESR2 (BioGRID) [PMID 24722188]; ESRRG (IntAct/BioGRID) [PMID 25416956]; ETV4 (BioGRID) [PMID 32296183]; EXOSC5 (BioGRID) [PMID 32296183]; FAAP20 (BioGRID) [PMID 32296183]; FAM13C (IntAct/BioGRID) [PMID 25416956]; FAM200C (BioGRID) [PMID 32296183].
MEOX2 interacts with FAM219B (BioGRID) [PMID 32296183]; FAM221A (BioGRID) [PMID 32296183]; FAM3A (IntAct/BioGRID) [PMID 25416956]; FAM53B (BioGRID) [PMID 32296183]; FAM53C (BioGRID) [PMID 32296183]; FAM74A4 (IntAct/BioGRID) [PMID 25416956]; FAM74A6 (IntAct) [PMID 25416956]; FANCC (BioGRID) [PMID 26871637]; FANCG (BioGRID) [PMID 26871637]; FAXDC2 (HPRD) [PMID 16189514]; FBF1 (IntAct/BioGRID) [PMID 25416956]; FBLN1 (BioGRID) [PMID 32296183]; FBLN5 (IntAct/BioGRID) [PMID 25910212]; FBXO39 (BioGRID) [PMID 32296183]; FBXO44 (BioGRID) [PMID 32296183]; FDX2 (BioGRID) [PMID 32296183]; FGA (BioGRID) [PMID 26871637]; FKBP6 (IntAct/BioGRID) [PMID 25910212, 32296183]; FOSL2 (BioGRID) [PMID 32296183]; FOXR1 (IntAct/BioGRID) [PMID 25416956]; FTL (BioGRID) [PMID 32296183]; FUCA2 (IntAct/BioGRID) [PMID 25416956, 31515488]; FUT11 (IntAct/BioGRID) [PMID 25416956]; FYN (BioGRID) [PMID 32296183]; GABRB3 (BioGRID) [PMID 24722188].
MEOX2 interacts with GAGE1 (IntAct/BioGRID) [PMID 25416956]; GAGE4 (IntAct) [PMID 25416956]; GARIN5B (BioGRID) [PMID 32296183]; GCM2 (BioGRID) [PMID 32296183]; GINS3 (BioGRID) [PMID 26871637]; GJC1 (BioGRID) [PMID 32296183]; GLO1 (BioGRID) [PMID 24722188]; GMCL2 (IntAct/BioGRID) [PMID 25416956]; GMPR2 (IntAct/BioGRID) [PMID 25416956]; GNG11 (IntAct/BioGRID) [PMID 25416956]; GNG13 (BioGRID) [PMID 32296183]; GOLGA8DP (IntAct/BioGRID) [PMID 25416956]; GOLGA8EP (BioGRID) [PMID 25416956]; GOLGA8F (IntAct/BioGRID) [PMID 25416956]; GOLGA8G (IntAct) [PMID 25416956]; GPANK1 (BioGRID) [PMID 32296183]; GPATCH2L (IntAct/BioGRID) [PMID 25416956, 32296183]; GPKOW (BioGRID) [PMID 32296183]; GPSM3 (IntAct/BioGRID) [PMID 25416956]; GRIPAP1 (BioGRID) [PMID 32296183]; GRN (BioGRID) [PMID 32296183]; GSDMD (BioGRID) [PMID 32296183]; GTPBP3 (BioGRID) [PMID 32296183]; GUCD1 (BioGRID) [PMID 32296183]; H1-7 (BioGRID) [PMID 32296183].
MEOX2 interacts with HAT1 (IntAct/BioGRID) [PMID 25416956, 32296183]; HDAC7 (BioGRID) [PMID 32296183]; HDHD2 (IntAct/BioGRID) [PMID 25416956]; HELLS (BioGRID) [PMID 32296183]; HEXIM2 (IntAct/BioGRID) [PMID 25416956, 32296183]; HGF (IntAct/BioGRID) [PMID 25416956]; HK3 (BioGRID) [PMID 32296183]; HLA-A (BioGRID) [PMID 24722188]; HLA-DPB1 (BioGRID) [PMID 32296183]; HMBOX1 (BioGRID) [PMID 32296183]; HMGB3 (BioGRID) [PMID 32296183]; HNRNPC (BioGRID) [PMID 32296183]; HNRNPD (BioGRID) [PMID 16335786]; HOOK1 (BioGRID) [PMID 32296183]; HOOK3 (BioGRID) [PMID 32296183]; HORMAD1 (BioGRID) [PMID 32296183]; HOXB5 (BioGRID) [PMID 32296183]; HOXC8 (BioGRID) [PMID 32296183]; HP1BP3 (IntAct/BioGRID) [PMID 25416956]; HSD3B7 (BioGRID) [PMID 32296183]; HSPA2 (IntAct/BioGRID/HPRD) [PMID 16713569]; HTR1E (IntAct/BioGRID) [PMID 25416956]; HYCC1 (BioGRID) [PMID 26871637]; IFIT2 (BioGRID) [PMID 32296183]; IFNA14 (BioGRID) [PMID 32296183].
MEOX2 interacts with IFNA6 (BioGRID) [PMID 32296183]; IGF2BP3 (BioGRID) [PMID 25416956]; IGFN1 (IntAct/BioGRID) [PMID 25416956, 32296183]; IKBKB (BioGRID) [PMID 20421348]; IKZF1 (BioGRID) [PMID 32296183]; IL1A (IntAct/BioGRID) [PMID 25910212]; ILF2 (BioGRID) [PMID 32296183]; INPP1 (BioGRID) [PMID 24722188, 26871637]; INPP5J (BioGRID) [PMID 32296183]; INSRR (BioGRID) [PMID 32296183]; INTS10 (BioGRID) [PMID 32296183]; IP6K2 (IntAct/BioGRID) [PMID 25416956]; IP6K3 (BioGRID) [PMID 32296183]; IQGAP1 (BioGRID) [PMID 32296183]; IRX6 (BioGRID) [PMID 32296183]; ITGB3BP (BioGRID) [PMID 32296183]; ITM2A (IntAct/BioGRID) [PMID 25416956]; JAM3 (BioGRID) [PMID 32296183]; JPH1 (BioGRID) [PMID 32296183]; KANK2 (BioGRID) [PMID 32296183]; KAT5 (IntAct/BioGRID) [PMID 25416956]; KATNAL1 (BioGRID) [PMID 32296183]; KBTBD7 (BioGRID) [PMID 32296183]; KCNIP4 (BioGRID) [PMID 32296183]; KCTD7 (BioGRID) [PMID 32296183].
MEOX2 interacts with KCTD9 (BioGRID) [PMID 32296183]; KDM5B (BioGRID) [PMID 19336002]; KDM6A (BioGRID) [PMID 32296183]; KDM8 (BioGRID) [PMID 26871637, 32296183]; KIF5B (BioGRID) [PMID 32296183]; KIF5C (BioGRID) [PMID 32296183]; KIFC3 (IntAct) [PMID 30886144]; KIZ (IntAct/BioGRID) [PMID 25416956]; KLC4 (IntAct/BioGRID) [PMID 25416956]; KLHL32 (BioGRID) [PMID 32296183]; KLHL38 (IntAct/BioGRID) [PMID 25416956]; KPRP (BioGRID) [PMID 32296183]; KRT80 (IntAct/BioGRID) [PMID 25416956]; KRT81 (BioGRID) [PMID 32296183]; KRT83 (BioGRID) [PMID 32296183]; KRT86 (IntAct/BioGRID) [PMID 25416956]; KRTAP10-1 (BioGRID) [PMID 25416956]; KRTAP10-11 (IntAct/BioGRID) [PMID 25416956, 32296183]; KRTAP10-3 (BioGRID) [PMID 25416956]; KRTAP10-5 (IntAct/BioGRID) [PMID 25416956, 32296183]; KRTAP10-8 (IntAct/BioGRID) [PMID 25416956, 32296183]; KRTAP10-9 (IntAct/BioGRID) [PMID 25416956, 32296183]; KRTAP12-1 (IntAct/BioGRID) [PMID 25416956, 31515488, 32296183]; KRTAP12-2 (BioGRID) [PMID 32296183]; KRTAP12-3 (BioGRID) [PMID 32296183].
MEOX2 interacts with KRTAP12-4 (IntAct/BioGRID) [PMID 25416956, 32296183]; KRTAP13-2 (BioGRID) [PMID 32296183]; KRTAP4-11 (IntAct/BioGRID) [PMID 25416956, 32296183]; KRTAP4-12 (IntAct/BioGRID/HPRD) [PMID 16189514, 32296183]; KRTAP4-2 (IntAct/BioGRID) [PMID 25416956, 32296183]; KRTAP4-4 (BioGRID) [PMID 32296183]; KRTAP4-5 (BioGRID) [PMID 32296183]; KRTAP4-7 (IntAct/BioGRID) [PMID 25416956]; KRTAP5-11 (BioGRID) [PMID 32296183]; KRTAP5-2 (BioGRID) [PMID 32296183]; KRTAP5-3 (BioGRID) [PMID 32296183]; KRTAP5-4 (BioGRID) [PMID 32296183]; KRTAP5-6 (IntAct/BioGRID) [PMID 25416956, 32296183]; KRTAP5-9 (IntAct/BioGRID) [PMID 25416956, 32296183]; KRTAP6-3 (BioGRID) [PMID 32296183]; KRTAP9-2 (IntAct/BioGRID) [PMID 25416956, 32296183]; KRTAP9-3 (BioGRID) [PMID 32296183]; KRTAP9-8 (BioGRID) [PMID 32296183]; KRTCAP3 (BioGRID) [PMID 32296183]; KTN1 (IntAct/BioGRID) [PMID 25416956]; LAMTOR5 (IntAct/BioGRID) [PMID 25416956]; LARP1B (BioGRID) [PMID 32296183]; LAT (BioGRID) [PMID 32296183]; LCE1B (IntAct/BioGRID) [PMID 25416956]; LCE1D (BioGRID) [PMID 32296183].
MEOX2 interacts with LCE1E (BioGRID) [PMID 32296183]; LCE2A (IntAct/BioGRID) [PMID 25416956, 32296183]; LCE4A (IntAct/BioGRID) [PMID 25416956]; LCN15 (BioGRID) [PMID 32296183]; LEMD1 (BioGRID) [PMID 32296183]; LIN37 (BioGRID) [PMID 32296183]; LIPF (BioGRID) [PMID 32296183]; LMO1 (BioGRID) [PMID 32296183]; LNX1 (BioGRID) [PMID 32296183]; LRRC18 (BioGRID) [PMID 32296183]; LRRC27 (BioGRID) [PMID 32296183]; LRRC52 (BioGRID) [PMID 32296183]; LSM2 (IntAct/BioGRID) [PMID 25416956]; LUC7L2 (BioGRID) [PMID 32296183]; LY6G6D (BioGRID) [PMID 32296183]; MAB21L2 (BioGRID) [PMID 32296183]; MACO1 (BioGRID) [PMID 32296183]; MAGED1 (IntAct/BioGRID) [PMID 25416956]; MALSU1 (BioGRID) [PMID 32296183]; MAPKBP1 (IntAct/BioGRID) [PMID 25416956, 32296183]; MAPRE1 (BioGRID) [PMID 32296183]; MAPRE3 (BioGRID) [PMID 32296183]; MBD3 (BioGRID) [PMID 32296183]; MCM7 (BioGRID) [PMID 26871637]; MDFI (IntAct/BioGRID) [PMID 27107012].
MEOX2 interacts with MEOX1 (IntAct/BioGRID) [PMID 26186194, 28514442, 33961781]; METAP1 (BioGRID) [PMID 32296183]; METTL17 (BioGRID) [PMID 26871637]; METTL21A (BioGRID) [PMID 32296183]; MFF (BioGRID) [PMID 32296183]; MID2 (IntAct/BioGRID) [PMID 30886144, 32296183]; MKRN3 (IntAct/BioGRID) [PMID 25416956]; MLF1 (BioGRID) [PMID 26871637]; MLLT6 (IntAct/BioGRID) [PMID 25416956]; MLX (BioGRID) [PMID 32296183]; MMP25 (BioGRID) [PMID 32296183]; MMP3 (IntAct/BioGRID) [PMID 25416956]; MOAP1 (BioGRID) [PMID 32296183]; MOBP (BioGRID) [PMID 26871637]; MORF4L1 (BioGRID) [PMID 32296183]; MORF4L2 (BioGRID) [PMID 32296183]; MORN3 (IntAct/BioGRID) [PMID 25416956]; MOS (BioGRID) [PMID 32296183]; MPP1 (BioGRID) [PMID 32296183]; MRFAP1L1 (IntAct/BioGRID) [PMID 25416956]; MSI2 (IntAct/BioGRID) [PMID 25416956]; MT-CO1 (BioGRID) [PMID 16335786]; MT-ND1 (BioGRID) [PMID 16335786]; MT1DP (IntAct/BioGRID) [PMID 25416956]; MTMR10 (BioGRID) [PMID 24722188].
MEOX2 interacts with MVP (BioGRID) [PMID 24722188]; MYBPC1 (BioGRID) [PMID 16335786]; MYL7 (BioGRID) [PMID 32296183]; MYO5B (BioGRID) [PMID 32296183]; NAA10 (IntAct/BioGRID) [PMID 25416956, 32296183]; NAA60 (BioGRID) [PMID 32296183]; NALCN (IntAct/BioGRID) [PMID 25416956]; NBL1 (BioGRID) [PMID 32296183]; NCALD (IntAct/BioGRID) [PMID 25416956]; NCK2 (IntAct/BioGRID) [PMID 25416956, 26871637]; NCS1 (BioGRID) [PMID 32296183]; NDUFA11 (BioGRID) [PMID 32296183]; NDUFB2 (BioGRID) [PMID 32296183]; NECTIN2 (BioGRID) [PMID 32296183]; NEK6 (BioGRID) [PMID 32296183]; NELL1 (BioGRID) [PMID 32296183]; NFKBID (BioGRID) [PMID 32296183]; NFYB (BioGRID) [PMID 32296183]; NLGN3 (BioGRID) [PMID 24722188]; NME7 (BioGRID) [PMID 32296183]; NOL4 (BioGRID) [PMID 32296183]; NOP10 (BioGRID) [PMID 32296183]; NPIPB5 (BioGRID) [PMID 32296183]; NR1D2 (BioGRID) [PMID 32296183]; NSF (BioGRID) [PMID 32296183].
MEOX2 interacts with NTAN1 (BioGRID) [PMID 32296183]; NTF3 (IntAct/BioGRID) [PMID 25416956]; NTN4 (BioGRID) [PMID 32296183]; ODAD4 (IntAct/BioGRID) [PMID 25416956]; ODF1 (BioGRID) [PMID 32296183]; ODF2 (BioGRID) [PMID 32296183]; ODF2L (BioGRID) [PMID 32296183]; ODF4 (BioGRID) [PMID 32296183]; OIT3 (IntAct/BioGRID) [PMID 25416956, 32296183]; OLFM1 (BioGRID) [PMID 32296183]; OLFM3 (BioGRID) [PMID 32296183]; OR5K2 (BioGRID) [PMID 32296183]; OR6B1 (BioGRID) [PMID 32296183]; OSBPL1A (BioGRID) [PMID 32296183]; OSGIN1 (IntAct/BioGRID) [PMID 25416956]; OSTF1 (BioGRID) [PMID 32296183]; P4HA3 (IntAct/BioGRID) [PMID 25416956]; PACSIN2 (IntAct/BioGRID) [PMID 25416956, 32296183]; PAGE2 (IntAct/BioGRID) [PMID 25416956]; PAGE5 (BioGRID) [PMID 32296183]; PAK1IP1 (BioGRID) [PMID 26871637, 32296183]; PAM16 (BioGRID) [PMID 32296183]; PARP3 (BioGRID) [PMID 32296183]; PARVG (IntAct/BioGRID) [PMID 25416956, 32296183]; PAX1 (BioGRID/HPRD) [PMID 11423130].
MEOX2 interacts with PAX3 (IntAct/BioGRID/HPRD) [PMID 11423130]; PCDH9 (BioGRID) [PMID 24722188]; PCSK5 (IntAct/BioGRID) [PMID 25416956, 32296183]; PDE4C (BioGRID) [PMID 32296183]; PDHA2 (BioGRID) [PMID 32296183]; PDP1 (BioGRID) [PMID 32296183]; PDS5A (BioGRID) [PMID 32296183]; PELO (BioGRID) [PMID 32296183]; PGBD1 (IntAct/BioGRID) [PMID 25416956, 25910212]; PHF1 (BioGRID) [PMID 32296183]; PICK1 (BioGRID) [PMID 32296183]; PIN1 (IntAct/BioGRID) [PMID 25416956, 32296183]; PKIG (IntAct/BioGRID) [PMID 25416956]; PLAC8 (BioGRID) [PMID 32296183]; PLCB4 (BioGRID) [PMID 32296183]; PLCD4 (BioGRID) [PMID 32296183]; PMM2 (BioGRID) [PMID 32296183]; PMS2 (BioGRID) [PMID 32296183]; PNKP (BioGRID) [PMID 32296183]; PNLIPRP1 (BioGRID) [PMID 32296183]; POLR1A (BioGRID) [PMID 32296183]; POLR1C (BioGRID) [PMID 32296183]; POLR3GL (BioGRID) [PMID 32296183]; POM121C (BioGRID) [PMID 25416956]; POMT1 (BioGRID) [PMID 32296183].
MEOX2 interacts with PPP1CB (BioGRID) [PMID 32296183]; PPP1R18 (BioGRID) [PMID 32296183]; PRAP1 (BioGRID) [PMID 32296183]; PRKAB2 (IntAct/BioGRID) [PMID 24722188, 25416956]; PRKAG1 (BioGRID) [PMID 32296183]; PRKCI (BioGRID) [PMID 32296183]; PRKG1 (BioGRID) [PMID 32296183]; PRKN (BioGRID) [PMID 24722188]; PRL (BioGRID) [PMID 32296183]; PRMT3 (BioGRID) [PMID 32296183]; PRPF18 (BioGRID) [PMID 32296183]; PRPF31 (IntAct/BioGRID) [PMID 27107012]; PRR19 (IntAct/BioGRID) [PMID 25416956]; PSMB10 (IntAct/BioGRID) [PMID 25416956]; PSMB8 (BioGRID) [PMID 32296183]; PSMC1 (IntAct/BioGRID) [PMID 25416956]; PSMD14 (IntAct/BioGRID) [PMID 25416956]; PSMD9 (BioGRID) [PMID 32296183]; PSME3 (BioGRID) [PMID 32296183]; PTGER3 (IntAct/BioGRID) [PMID 25416956]; PWWP3A (BioGRID) [PMID 25416956]; PXT1 (BioGRID) [PMID 32296183]; QNG1 (BioGRID) [PMID 32296183]; RAB11B (BioGRID) [PMID 32296183]; RAB2B (BioGRID) [PMID 32296183].
MEOX2 interacts with RAB41 (BioGRID) [PMID 32296183]; RAB6B (BioGRID) [PMID 32296183]; RAD51B (BioGRID) [PMID 32296183]; RAD51D (BioGRID) [PMID 32296183]; RAD52 (BioGRID) [PMID 32296183]; RAP1GAP2 (BioGRID) [PMID 32296183]; RARB (IntAct/BioGRID) [PMID 25416956]; RASAL2 (BioGRID) [PMID 32296183]; RBM10 (BioGRID) [PMID 26871637]; RBM5 (BioGRID) [PMID 26871637]; RBPJL (BioGRID) [PMID 32296183]; RCHY1 (IntAct/BioGRID) [PMID 25416956]; RECK (BioGRID) [PMID 25416956, 32296183]; RELA (BioGRID) [PMID 20421348, 32296183]; RFTN2 (BioGRID) [PMID 32296183]; RFX3 (BioGRID) [PMID 32296183]; RGS5 (BioGRID) [PMID 32296183]; RHOJ (IntAct/BioGRID) [PMID 25416956]; RIMS3 (BioGRID) [PMID 32296183]; RIPPLY1 (BioGRID) [PMID 32296183]; RMND5A (IntAct/BioGRID) [PMID 25416956]; RND2 (BioGRID/HPRD) [PMID 16189514]; RNF10 (BioGRID) [PMID 16335786]; RNF25 (BioGRID) [PMID 32296183]; RNF40 (BioGRID) [PMID 26871637].
MEOX2 interacts with RNF41 (BioGRID) [PMID 32296183]; RNF6 (BioGRID) [PMID 26871637]; RPL15 (IntAct/BioGRID) [PMID 25416956, 32296183]; RPL23 (BioGRID) [PMID 32296183]; RPP40 (BioGRID) [PMID 32296183]; RPS4Y1 (BioGRID) [PMID 32296183]; RRP8 (BioGRID) [PMID 32296183]; RTF2 (BioGRID) [PMID 33961781]; RUNX1T1 (IntAct/BioGRID) [PMID 25416956, 32296183]; RWDD2B (BioGRID) [PMID 32296183]; SAE1 (BioGRID) [PMID 32296183]; SAMD4A (BioGRID) [PMID 32296183]; SAMM50 (IntAct/BioGRID) [PMID 16189514]; SAT1 (BioGRID) [PMID 32296183]; SATB1 (BioGRID) [PMID 32296183]; SCAF1 (BioGRID) [PMID 32296183]; SCARF1 (BioGRID) [PMID 32296183]; SCG5 (BioGRID) [PMID 32296183]; SCIMP (BioGRID) [PMID 32296183]; SCNM1 (IntAct/BioGRID) [PMID 25416956]; SCRN2 (BioGRID) [PMID 32296183]; SDCBP (IntAct/BioGRID) [PMID 30886144, 32296183]; SEC14L4 (BioGRID) [PMID 32296183]; SEC63 (BioGRID) [PMID 26871637]; SELENOP (BioGRID) [PMID 16335786].
MEOX2 interacts with SET (IntAct/BioGRID) [PMID 25416956]; SFTPB (BioGRID) [PMID 32296183]; SH2D1B (BioGRID) [PMID 32296183]; SH2D4A (BioGRID) [PMID 32296183]; SHFL (IntAct/BioGRID) [PMID 25416956, 32296183]; SHISA3 (BioGRID) [PMID 32296183]; SIRPB1 (IntAct/BioGRID) [PMID 25416956]; SKP1 (BioGRID) [PMID 32296183]; SLC22A23 (BioGRID) [PMID 32296183]; SLC23A1 (BioGRID) [PMID 32296183]; SLC24A5 (BioGRID) [PMID 32296183]; SLC25A17 (BioGRID) [PMID 32296183]; SLC25A31 (BioGRID) [PMID 32296183]; SLC27A5 (BioGRID) [PMID 32296183]; SLC48A1 (IntAct/BioGRID) [PMID 25416956]; SLC66A1LP (BioGRID) [PMID 32296183]; SLC9A8 (BioGRID) [PMID 32296183]; SLIT1 (BioGRID) [PMID 32296183]; SMAD3 (IntAct/BioGRID) [PMID 25416956, 25910212]; SMARCE1 (IntAct/BioGRID) [PMID 25416956, 32296183]; SMG6 (BioGRID) [PMID 32296183]; SMPDL3A (BioGRID) [PMID 32296183]; SMYD1 (BioGRID) [PMID 32296183]; SNRPF (BioGRID) [PMID 32296183]; SPANXN2 (BioGRID) [PMID 32296183].
MEOX2 interacts with SPANXN3 (BioGRID) [PMID 32296183]; SPATA1 (BioGRID) [PMID 25416956]; SPEG (BioGRID) [PMID 32296183]; SPON1 (BioGRID) [PMID 32296183]; SPP1 (IntAct/BioGRID) [PMID 25416956]; SPRED1 (BioGRID) [PMID 32296183]; SPRY1 (IntAct/BioGRID) [PMID 25416956, 31515488, 32296183]; SPRY2 (IntAct/BioGRID) [PMID 25416956]; SPRY3 (BioGRID) [PMID 32296183]; SPTY2D1 (BioGRID) [PMID 32296183]; SRSF11 (BioGRID) [PMID 32296183]; SSX3 (IntAct/BioGRID) [PMID 25416956]; STAC (BioGRID) [PMID 32296183]; STC1 (BioGRID) [PMID 32296183]; STK11IP (BioGRID) [PMID 32296183]; STK16 (IntAct/BioGRID) [PMID 25416956]; STRA8 (BioGRID) [PMID 32296183]; STX11 (IntAct/BioGRID) [PMID 25416956]; STX16 (IntAct/BioGRID) [PMID 25416956]; STX6 (BioGRID) [PMID 32296183]; STXBP1 (IntAct/BioGRID) [PMID 25910212]; SUFU (BioGRID) [PMID 32296183]; SUSD4 (BioGRID) [PMID 32296183]; SYNE1 (BioGRID) [PMID 32296183]; SYNE2 (BioGRID) [PMID 32296183].
MEOX2 interacts with SYT17 (IntAct/BioGRID) [PMID 25416956, 32296183]; TAF1B (BioGRID) [PMID 32296183]; TASOR2 (BioGRID) [PMID 32296183]; TBC1D21 (BioGRID) [PMID 32296183]; TBCEL (IntAct/BioGRID) [PMID 25416956]; TBL2 (BioGRID) [PMID 26871637]; TBRG4 (BioGRID) [PMID 32296183]; TBX6 (BioGRID) [PMID 24722188]; TCEA2 (IntAct/BioGRID) [PMID 25416956, 32296183]; TCEANC (BioGRID) [PMID 32296183]; TCL6 (BioGRID) [PMID 25416956]; TDO2 (BioGRID) [PMID 24722188]; TEX14 (BioGRID) [PMID 32296183]; TEX47 (BioGRID) [PMID 32296183]; TGFB1 (IntAct/BioGRID) [PMID 25416956]; THRA (BioGRID) [PMID 32296183]; TICAM2 (IntAct/BioGRID) [PMID 25416956]; TJAP1 (BioGRID) [PMID 32296183]; TLE5 (IntAct) [PMID 30886144]; TMEM100 (IntAct/BioGRID) [PMID 25416956]; TMEM14B (BioGRID) [PMID 32296183]; TMEM266 (BioGRID) [PMID 32296183]; TMPRSS11E (BioGRID) [PMID 32296183]; TNPO3 (BioGRID) [PMID 32296183]; TP53BP1 (IntAct/BioGRID) [PMID 25416956].
MEOX2 interacts with TPTE (BioGRID) [PMID 32296183]; TRAF5 (BioGRID) [PMID 32296183]; TRAF6 (IntAct/BioGRID) [PMID 25416956]; TRAPPC2L (BioGRID) [PMID 32296183]; TRARG1 (BioGRID) [PMID 32296183]; TRIM17 (BioGRID) [PMID 32296183]; TRIM41 (IntAct/BioGRID) [PMID 25416956, 32296183]; TRIM42 (IntAct/BioGRID) [PMID 25416956, 32296183]; TRIM45 (BioGRID) [PMID 32296183]; TRIM50 (BioGRID) [PMID 32296183]; TRIML2 (BioGRID) [PMID 32296183]; TRIP10 (BioGRID) [PMID 32296183]; TRMT112 (BioGRID) [PMID 32296183]; TRMT2A (BioGRID) [PMID 32296183]; TSGA10IP (BioGRID) [PMID 32296183]; TSPAN7 (BioGRID) [PMID 32296183]; TSPO (BioGRID) [PMID 32296183]; TSR2 (BioGRID) [PMID 32296183]; TSSK1B (BioGRID) [PMID 32296183]; TSTD2 (BioGRID) [PMID 32296183]; TTC39B (IntAct/BioGRID) [PMID 25416956]; TTC9C (IntAct/BioGRID) [PMID 25416956, 32296183]; TTLL10 (BioGRID) [PMID 32296183]; TULP2 (IntAct/BioGRID/HPRD) [PMID 16189514]; TXLNA (IntAct/BioGRID) [PMID 25416956].
MEOX2 interacts with TXLNB (BioGRID) [PMID 32296183]; TXN2 (BioGRID) [PMID 32296183]; TXNL4B (BioGRID) [PMID 32296183]; U2AF1 (BioGRID) [PMID 32296183]; UBA2 (BioGRID) [PMID 32296183]; UBE2D1 (BioGRID) [PMID 32296183]; UBE2K (BioGRID) [PMID 32296183]; UBE3A (IntAct/BioGRID) [PMID 24722188, 29426014]; UBL4A (IntAct/BioGRID) [PMID 25416956]; UBL4B (IntAct/BioGRID) [PMID 25416956]; UBXN2B (BioGRID) [PMID 32296183]; UBXN8 (BioGRID) [PMID 32296183]; UNC45A (IntAct/BioGRID) [PMID 25416956, 32296183]; UPP2 (BioGRID) [PMID 26871637]; USE1 (IntAct/BioGRID) [PMID 25416956]; USHBP1 (IntAct) [PMID 30886144]; USP20 (BioGRID) [PMID 32296183]; USP32 (BioGRID) [PMID 32296183]; UTP14C (BioGRID) [PMID 32296183]; UTP23 (BioGRID) [PMID 32296183]; UTP25 (BioGRID) [PMID 32296183]; VAC14 (BioGRID) [PMID 32296183]; VASN (BioGRID) [PMID 32296183]; VBP1 (BioGRID) [PMID 32296183]; VCX2 (BioGRID) [PMID 32296183].
MEOX2 interacts with VDR (IntAct/BioGRID) [PMID 25910212]; VEZF1 (BioGRID) [PMID 16335786]; VIP (IntAct/BioGRID/HPRD) [PMID 16189514]; VMP1 (BioGRID) [PMID 32296183]; VPS26C (BioGRID) [PMID 32296183]; VWA5A (BioGRID) [PMID 32296183]; VWC2L (BioGRID) [PMID 32296183]; VWCE (BioGRID) [PMID 32296183]; WDR37 (BioGRID) [PMID 32296183]; WDR5 (BioGRID) [PMID 32296183]; WFDC13 (BioGRID) [PMID 32296183]; WFDC5 (BioGRID) [PMID 32296183]; WFDC6 (BioGRID) [PMID 32296183]; WFDC9 (IntAct/BioGRID) [PMID 25416956]; XPA (BioGRID) [PMID 32296183]; XRCC2 (IntAct/BioGRID) [PMID 25416956]; YJU2 (BioGRID) [PMID 32296183]; ZBED4 (IntAct/BioGRID) [PMID 25416956]; ZBTB16 (BioGRID) [PMID 32296183]; ZBTB2 (BioGRID) [PMID 32296183]; ZCWPW1 (BioGRID) [PMID 26871637]; ZEB2 (IntAct) [PMID 20516212]; ZFP42 (BioGRID) [PMID 32296183]; ZKSCAN3 (BioGRID) [PMID 32296183]; ZKSCAN4 (BioGRID) [PMID 32296183].
MEOX2 interacts with ZMAT2 (IntAct/BioGRID) [PMID 25416956]; ZMYND8 (BioGRID) [PMID 32296183]; ZNF124 (IntAct/BioGRID) [PMID 25416956, 32296183]; ZNF202 (BioGRID) [PMID 32296183]; ZNF23 (BioGRID) [PMID 32296183]; ZNF248 (BioGRID) [PMID 32296183]; ZNF250 (BioGRID) [PMID 32296183]; ZNF276 (BioGRID) [PMID 32296183]; ZNF329 (IntAct/BioGRID) [PMID 25416956]; ZNF330 (BioGRID) [PMID 32296183]; ZNF404 (IntAct/BioGRID) [PMID 25416956]; ZNF410 (BioGRID) [PMID 32296183]; ZNF417 (IntAct/BioGRID) [PMID 25416956, 32296183]; ZNF483 (IntAct/BioGRID) [PMID 25416956]; ZNF490 (BioGRID) [PMID 32296183]; ZNF512B (BioGRID) [PMID 32296183]; ZNF556 (BioGRID) [PMID 32296183]; ZNF564 (IntAct/BioGRID) [PMID 25416956]; ZNF572 (IntAct/BioGRID) [PMID 25416956]; ZNF574 (BioGRID) [PMID 32296183]; ZNF587 (IntAct/BioGRID) [PMID 25416956, 32296183]; ZNF648 (BioGRID) [PMID 32296183]; ZNF688 (BioGRID) [PMID 26871637]; ZNF69 (BioGRID) [PMID 32296183]; ZNF695 (IntAct/BioGRID) [PMID 25416956].
MEOX2 interacts with ZNF772 (BioGRID) [PMID 32296183]; ZNF785 (BioGRID) [PMID 26871637]; ZNF92 (BioGRID) [PMID 32296183].